Organism: Homo sapiens
Source: Harmonizome dataset NURSA Protein Complexes
Set type: protein complex
Association: protein-protein complex associations by identification of protein in complex recovered using IP-MS
Measurement: protein complex by immuno-precipitation followed by mass spectrometry

Genes (281):
ACTB, ACTC1, ACTG1, AHCTF1, AHNAK, ALDOA, ALYREF, ANXA1, ARHGEF2, B3GLCT, CALML5, CALU, CAPZB, CBR1, CCAR2, CCT8, CDC5L, CHTOP, CKAP5, CLASP1, CLTC, CNOT1, COIL, CPSF6, DBT,
DDX17, DDX18, DDX21, DDX23, DDX24, DDX3X, DDX46, DDX5, DDX50, DDX52, DDX54, DHX15, DHX9, DIDO1, DKC1, DLAT, DLD, DLST, DMAP1, EBNA1BP2, EEF1D, EFTUD2, EIF2S1, ELAVL1, ENO1,
EPRS1, EXOSC10, EXOSC6, EXOSC7, EXOSC8, EXOSC9, FBLL1, FIP1L1, FNBP4, GAPDH, GAR1, GATAD2A, GATAD2B, GIGYF2, GLYR1, GRAMD2A, GSTM3, GTF2I, GTF3C2, GTF3C4, GTPBP4, H1-1, H1-2, H1-3, H2AC25,
H2AZ2, H2BC21, HIRA, HNRNPA1, HNRNPA2B1, HNRNPA3, HNRNPAB, HNRNPC, HNRNPD, HNRNPH3, HNRNPK, HNRNPM, HNRNPR, HNRNPU, HNRNPUL1, HNRNPUL2, HP1BP3, HSP90AA1, HSP90AB1, HSP90B1, HSPA1B, HSPA1L, HSPA5, HSPA8, HSPA9,
HSPB1, IARS1, IGFBP3, ILF2, ILF3, IQGAP1, KGD4, KIF23, KNOP1, LDHA, LDHB, LMNA, LUC7L2, LUC7L3, MAGED2, MARS1, MATR3, MDC1, MKI67, MRC1, MSH6, MTA2, MTREX, MYBBP1A, MYL12A,
NAT10, NDRG1, NHP2, NIFK, NOLC1, NOP2, NOP56, NPM1, NUCLEOLIN, NUMA1, NUP107, OGDH, PABPC1, PARP1, PBRM1, PCBP1, PCBP2, PCBP3, PDCD11, PGAM5, PGK1, PHF8, POLDIP3, POLR1B, POLR1C,
POP1, PPP1CB, PRDX1, PRPF19, PRPF3, PRPF4, PRPF40A, PRPF6, PRPF8, PRRC2C, PSMB6, PSMD14, PUF60, PWP2, RACGAP1, RBBP5, RBM14, RBM15, RBM25, RBM26, RBM28, RBM39, RBMX, RBMXL1, RCN1,
RFC1, RFC2, RFC3, RFC4, RFC5, RIF1, RPL10, RPL10A, RPL11, RPL12, RPL13, RPL13A, RPL14, RPL15, RPL17, RPL17P39, RPL18, RPL18A, RPL21, RPL23A, RPL24, RPL29, RPL3, RPL36, RPL4,
RPL5, RPL6, RPL7, RPL7A, RPL8, RPL9, RPLP0, RPLP2, RPS14, RPS18, RPS2, RPS3, RPS4X, RPS4Y1, RPS6, RPS7, RPS8, RPS9, RRBP1, RRP12, RRP7A, SART1, SCAF11, SCAF4, SCAF8,
SEPTIN9, SET, SF3A1, SF3B2, SF3B3, SFPQ, SLTM, SMARCA1, SMARCA5, SMARCB1, SMARCC1, SMARCC2, SMC1A, SNRNP200, SNRNP40, SPATS2, SPOUT1, SRPK1, SRRM1, SRRM2, SYNCRIP, TANC1, TANC2, TARDBP, TBL3,
TCOF1, THRAP3, TOP1, TOP1MT, TOP2A, TOP2B, TPR, TRIP13, TTC21B, TUBA1B, TUBA3E, TUBB, TUBB2B, TUBB3, TUBB4B, TUBB6, U2AF2, UBA1, UBA52, UBAP2L, VIM, WDR3, WDR36, WDR82, WIZ,
YBX1, YWHAG, YWHAQ, YWHAZ, ZC3H18, ZFR

Gene list: BL2459 (DDX17)
